Organism: Arabidopsis thaliana
Source: Gene Ontology annotations
Aspect: biological process
Evidence codes: IBA biological aspect of ancestor; IDA direct assay; IEA electronic annotation; IEP expression pattern; IGI genetic interaction; IMP mutant phenotype; TAS traceable author statement

Genes annotated directly (37):
- AT3G21710 (uncharacterized protein): acts upstream of or within, IMP PMID:24567189 | involved in, IEA; IBA
- XYP2 (Bifunctional inhibitor/lipid-transfer protein/seed storage 2S albumin superfamily protein): involved in, IMP PMID:15215864; IBA
- MYB61 (myb domain protein 61): acts upstream of or within, IMP PMID:22708996
- HP6 (histidine phosphotransfer protein 6): acts upstream of or within, IMP PMID:16400151
- CLE44 (CLAVATA3/ESR-RELATED 44): involved in, IDA PMID:18812507; IEA
- ET2 (effector of transcription2): involved in, IMP PMID:17991462
- REV (Homeobox-leucine zipper family protein / lipid-binding START domain-containing protein): acts upstream of or within, IMP PMID:23148846
- IQD13 (IQ-domain 13): involved in, IMP PMID:28803875
- APL (Homeodomain-like superfamily protein): acts upstream of or within, IMP PMID:14614507 | involved in, IBA
- NAC101 (NAC-domain protein 101): acts upstream of or within, IMP PMID:16103214; IMP PMID:20488898
- LBD18 (LOB domain-containing protein 18): acts upstream of or within, IMP PMID:19088331
- RABG3B (RAB GTPase homolog G3B): involved in, IMP PMID:20659276
- AT1G29950 (basic helix-loop-helix (bHLH) DNA-binding superfamily protein): involved in, IEP PMID:37897601
- VND7 (vascular related NAC-domain protein 7): acts upstream of or within, IMP PMID:16103214; TAS PMID:20388856; IMP PMID:20488898 | involved in, IBA
- AT1G64625 (Serine/threonine-protein kinase WNK (With No Lysine)-like protein): acts upstream of or within, IGI with LHW PMID:23359424 | involved in, IBA
- LHW (transcription factor-like protein): acts upstream of or within, IGI with AT1G64625 PMID:23359424 | involved in, IBA
- XND1: acts upstream of or within, IMP PMID:18069942 | involved in, IBA
- IQD14 (IQ-domain 14): involved in, IMP PMID:28803875
- NCRK (Protein kinase superfamily protein): acts upstream of or within, IDA PMID:18088316 | involved in, IBA
- PXY (Leucine-rich repeat protein kinase family protein): involved in, IMP PMID:18812507; IBA
- CLE41 (CLAVATA3/ESR-RELATED 41): involved in, IDA PMID:18812507; IEA
- NAC083 (NAC domain containing protein 83): acts upstream of or within, IMP PMID:20388856
- AT4G25320 (AT hook motif DNA-binding family protein): acts upstream of or within, IMP PMID:23335615 | involved in, IBA
- HB-8 (homeobox-leucine zipper protein ATHB-8): acts upstream of or within, IMP PMID:11402194
- XYP1 (Bifunctional inhibitor/lipid-transfer protein/seed storage 2S albumin superfamily protein): involved in, IMP PMID:15215864; IBA
- PRX52 (Peroxidase superfamily protein): acts upstream of or within, IMP PMID:25410139
- AT3G12730 (Homeodomain-like superfamily protein): involved in, IBA
- NAC097 (NAC domain containing protein 97): involved in, IBA
- KNAT1 (homeobox knotted-like protein): acts upstream of or within, IMP PMID:23148846
- ELF5A-1 (eukaryotic elongation factor 5A-1): acts upstream of or within, IMP PMID:18304977
- AT2G23450 (Protein kinase superfamily protein): involved in, IMP PMID:38309474
- NAC005 (NAC domain containing protein 5): acts upstream of or within, IMP PMID:26178734
- EXO70A1 (exocyst subunit exo70 family protein A1): involved in, IMP PMID:27801942
- KNAT7 (homeobox knotted-like protein): acts upstream of or within, IMP PMID:15980264
- JLO (Lateral organ boundaries (LOB) domain family protein): acts upstream of or within, IMP PMID:19088331
- AT5G51590 (AT hook motif DNA-binding family protein): acts upstream of or within, IMP PMID:23335615 | involved in, IBA
- RPL (POX (plant homeobox) family protein): acts upstream of or within, IMP PMID:23148846

Genes annotated directly: involved in, IEA (4):
AT1G50930, AT3G20557, AT5G54790, CLE42

Further genes annotated to more specific terms (11):
ACL5 ANAC026 AO1 AT1G08760 AT5G06610 CLE9 KINESIN-13A NAC007 NAC076 NAC105 VND1

GO term: xylem development
The formation of the principal water-conducting tissue of a vascular plant.
Identifier: GO:0010089
Synonyms: xylem histogenesis
Parent terms: is a phloem or xylem histogenesis
Child terms with annotated genes: xylem vessel member cell differentiation (11); metaxylem development (3); protoxylem development (4)
